response to lithium ion
Arabidopsis thaliana, Gene Ontology annotations

Any process that results in a change in state or activity of a cell or an organism (in terms of movement, secretion, enzyme production, gene expression, etc.) as a result of a lithium (Li+) ion stimulus.

Identifier: GO:0010226
Parent terms: is a response to metal ion
Aspect: biological process
Evidence codes: IMP mutant phenotype

Genes annotated directly (5):
- RAB28 (responsive to abscisic acid 28): acts upstream of or within, IMP PMID:12175017
- ATSRL1 (PRP38 family protein): involved in, IMP PMID:12047626
- AT3G22490 (Seed maturation protein): acts upstream of or within, IMP PMID:12175017 | involved in, IMP PMID:12175017
- TNO1 (TGN-related, localized SYP41 interacting protein): involved in, IMP PMID:21521696
- LTL1 (Li-tolerant lipase 1): involved in, IMP PMID:16930315
